Organism: Mus musculus
Source: singleCellBase
Tissue: Pituitary glands

Markers, PMID 31913463 (3):
- Gata2 (GATA binding protein 2)
- Pou1f1 (POU domain, class 1, transcription factor 1)
- Cga (glycoprotein hormones, alpha subunit)

Cell type: Thyrotrope, Pituitary glands
Papers: PROP1-Dependent Retinoic Acid Signaling Regulates Developmental Pituitary Morphogenesis and Hormone Expression
